Compound: HINOKITIOL
Species: Homo sapiens
Database: DGIdb

Targets (15):
- ALOX15B (arachidonate 15-lipoxygenase type B): DTC
- BAZ2B (bromodomain adjacent to zinc finger domain 2B): DTC
- EHMT2 (euchromatic histone lysine methyltransferase 2): DTC
- HDAC1 (histone deacetylase 1): DTC
- HDAC10 (histone deacetylase 10): DTC
- HDAC11 (histone deacetylase 11): DTC
- HDAC2 (histone deacetylase 2): DTC
- HDAC3 (histone deacetylase 3): DTC
- HDAC4 (histone deacetylase 4): DTC
- HDAC5 (histone deacetylase 5): DTC
- HDAC6 (histone deacetylase 6): DTC
- HDAC7 (histone deacetylase 7): DTC
- HDAC8 (histone deacetylase 8): DTC
- HDAC9 (histone deacetylase 9): DTC
- KDM4E (lysine demethylase 4E): DTC
